G1 S Transition
Rattus norvegicus, Reactome, Enrichment Map gene sets

Identifier: 10183695
Note: members projected from human orthologs

Genes (95):
Adrm1 Akt1 Akt2 Akt3 Cables1 Ccna1 Ccna2 Ccnd1 Ccne1 Ccne2 Ccnh Cdc25a Cdc6 Cdc7 Cdk2 Cdk4 Cdk7 Cdkn1a Cdkn1b Cdkn1c Cdt1 Cks1b Cul1 Dbf4 Gmnn
Mcm10 Mcm2 Mcm3 Mcm4 Mcm5 Mcm7 Mcm8 Mnat1 Orc1 Orc2 Orc3 Orc4 Orc5 Orc6 Pola1 Pola2 Pole Pole2 Pole3 Pole4 Ppp2ca Ppp2cb Ppp2r1a Ppp2r1b Ppp2r3b
Prim1 Prim2 Psma1 Psma2 Psma3 Psma4 Psma5 Psma6 Psma7 Psmb1 Psmb2 Psmb3 Psmb4 Psmb5 Psmb6 Psmb6l1 Psmb7 Psmc1 Psmc2 Psmc3 Psmc4 Psmc5 Psmc6 Psmd1 Psmd11
Psmd12 Psmd13 Psmd14 Psmd2 Psmd3 Psmd6 Psmd7 Psmd8 Ptk6 Rb1 Rpa1 Rpa2 Rpa3 Rps27a Skp1 Skp2 Ubb Ubbl1 Ubc Wee1
